Organism: Mus musculus
Source: DIANA-TarBase v9

Targets supported by HITS-CLIP (15):
Adipor2, Arhgef18, Bach2, Cdk5r1, Itgb2, Lemd3, Ndufs6, Peg3, Prkdc, Rab21, Sbno1, Slc2a3, Stat1, Suv39h2, Vim

microRNA: mmu-miR-6340
